Relations of Homo sapiens CSRP3 in curated interaction databases, through Pathway Commons

CSRP3 interacts with ACTN1 (HPRD) [PMID 12642359]; ACTN2 (IntAct) [PMID 15205937, 24860983]; CFL2 (IntAct) [PMID 24860983]; FHL1 (IntAct/BioGRID) [PMID 23414517]; GNB2 (BioGRID) [PMID 33961781]; HDAC4 (BioGRID) [PMID 18250163]; HTT (IntAct) [PMID 32814053]; KLF5 (BioGRID) [PMID 22584587]; LDHD (BioGRID/HPRD) [PMID 12127981]; LIMS1 (IntAct/BioGRID) [PMID 23414517]; MRPL11 (BioGRID) [PMID 33961781]; MYF6 (BioGRID/HPRD) [PMID 9234731]; MYOD1 (IntAct/BioGRID/HPRD) [PMID 9234731, 24860983]; MYOG (IntAct/BioGRID/HPRD) [PMID 9234731, 24860983]; NHLH1 (HPRD) [PMID 12878195]; NME2 (BioGRID) [PMID 33961781]; NRAP (IntAct) [PMID 15205937]; RIN3 (IntAct/BioGRID) [PMID 25814554]; SMPDL3B (BioGRID) [PMID 33961781]; SPTB (HPRD) [PMID 10751147]; TCAP (IntAct) [PMID 15582318, 24860983]; UCHL1 (BioGRID) [PMID 32606430]; XPNPEP1 (BioGRID) [PMID 33961781].